Organism: Homo sapiens
Source: GenCC gene-disease validity submissions

Genes (1):
- DICER1 (dicer 1, ribonuclease III): strong (autosomal dominant, Labcorp Genetics (formerly Invitae)) PMID:19556464 PMID:21205968

Disease: pleuropulmonary blastoma
Identifier: MONDO:0011014
